PMC3165056__F4
Homo sapiens, Harmonizome dataset PFOCR Pathway Figure Associations 2024

Functions of the cytoplasmic RNA sensors RIG-I and MDA-5: Key regulators of innate immunity (Pathway Figure Optical Character Recognition, )

Study: PMC3165056
Link: https://pfocr.wikipathways.org/figures/PMC3165056__F4.html
Set type: pathway
Association: protein-pathway associations extracted from figures in published literature
Measurement: association by literature curation

Genes (7):
- IRF7 (interferon regulatory factor 7)
- FADD (Fas associated via death domain)
- IRF3 (interferon regulatory factor 3)
- TRADD (TNFRSF1A associated via death domain)
- TRAF2 (TNF receptor associated factor 2)
- TRAF6 (TNF receptor associated factor 6)
- TRAF3 (TNF receptor associated factor 3)
